Gene set: Pulmonic stenosis
Species: Homo sapiens
Database: Enrichr library Rare Diseases GeneRIF ARCHS4 Predictions
Set type: genes associated with a disease
Resource: https://www.ncbi.nlm.nih.gov/gene/about-generif

Genes (199):
LAMA2, DNM2, MGAT1, HIPK3, LAMB1, ZDHHC5, AC013461.1, SBNO2, CAPNS1, RNF169, GBF1, ATP2B4, WDTC1, PRKACA, SLK, SNX9, LRP10, MYO9B, MMP14, SLC12A4, IL6ST, ECE1, APLP2, MAFK, MAPKAPK2,
ZFP91, NCOR2, RHOQ, KHNYN, BLTP2, TNIP1, TLN1, GPR107, MPRIP, ACTN1, FNDC3B, TRIP10, ESYT2, ARFGEF2, WDR1, LRP1, HUWE1, EHBP1L1, MFN2, SNX33, CHMP4B, PXDC1, CAST, ANKRD52, IL13RA1,
UBR4, LAMP1, FURIN, PPP1R12C, ADD1, TRIM25, PLXNB2, FAM168B, TANC1, FLNA, WDFY3, ATP2A2, CDC50A, ANXA11, TM9SF3, TPM4, TMEM127, RRAS, ITGAV, TGOLN2, KCTD12, VPS13D, LASP1, KANK2, ARHGEF12,
FOSL2, TAOK2, LAMB2, SLC41A1, SVIL, PFKFB3, TBC1D2B, STAT3, SKI, HDLBP, CNOT12, ARHGAP31, PALM2AKAP2, FAM120A, UPF1, HSPB7, TMBIM1, KIF1C, SPTBN1, KIF13A, CTNNA1, TRIO, NACC2, ANO6, ZSWIM8,
MYO1C, INPPL1, AHNAK, STRN, ZC3H7B, OGFRL1, CTNND1, NEK7, POPDC2, TNS1, ARHGAP35, MED13L, ADAM9, RAB35, TPCN1, NFE2L1, MYL9, IGF2R, ARHGEF2, TRIP12, H6PD, TFE3, NOTCH2, MAP4, FLII,
SMTN, ACTN4, PPP1R12B, CHPF2, DENND5A, SH3PXD2A, MACF1, NID1, LAMC1, PBX2, SIRPA, CPD, NIBAN2, NDST1, MINK1, CLIC4, KLF9, RAB5B, CTDSP2, TIMP2, WNK1, RAD23B, PPTC7, JCAD, PACSIN2,
DVL3, SUPT6H, TGFBR2, NIBAN1, ATXN7L3, ELF4, ATP13A3, ARHGEF11, TSPAN9, SPSB1, RXRA, HEG1, TNS3, B4GALT5, CDC42BPB, ISY1-RAB43, GASK1B, UBE2H, RPS6KA2, ADCY6, GNS, PLEKHM2, SH3BP5L, ANKRD1, PDLIM5,
RAPGEF1, ATRN, SETD7, MICAL2, TMEM63B, NUCB1, OGDH, EPAS1, SEC61A1, TRAPPC10, MYH9, WDR26, PLXND1, PCNX1, SAMD4A, SP1, AFF4, SNX18, SDF4, DLST, KDM5C, PICALM, MYOF, PPARD
